Set: PMC9880519-PUL2-13-e12191-s002.xlsx-Lung tissue-COVID-19-PAH-down-Lung
Species: Homo sapiens
Database: Enrichr library Rummagene signatures
Study: PMC9880519
Set type: gene sets mined from supplementary tables of open-access papers
Resource: https://rummagene.com/

Labelled down (116):
- AARD (alanine and arginine rich domain containing protein)
- ACR (acrosin)
- ADCYAP1R1 (ADCYAP receptor type I)
- AIF1 (allograft inflammatory factor 1)
- ALOX5AP (arachidonate 5-lipoxygenase activating protein)
- ALPG (alkaline phosphatase, germ cell)
- ALPI (alkaline phosphatase, intestinal)
- ALPP (alkaline phosphatase, placental)
- ANP32B (acidic nuclear phosphoprotein 32 family member B)
- ANXA2 (annexin A2)
- ANXA2P2 (annexin A2 pseudogene 2)
- ARPC5 (actin related protein 2/3 complex subunit 5)
- ASCL1 (achaete-scute family bHLH transcription factor 1)
- ATP6V1C2 (ATPase H+ transporting V1 subunit C2)
- B3GALNT1 (beta-1,3-N-acetylgalactosaminyltransferase 1 (Globoside blood group))
- BLVRA (biliverdin reductase A)
- CA4 (carbonic anhydrase 4)
- CACNA2D3 (calcium voltage-gated channel auxiliary subunit alpha2delta 3)
- CAPG (capping actin protein, gelsolin like)
- CASKIN2 (CASK interacting protein 2)
- CBFA2T3 (CBFA2/RUNX1 partner transcriptional co-repressor 3)
- CCDC124 (coiled-coil domain containing 124)
- CCDC187 (coiled-coil domain containing 187)
- CHAF1A (chromatin assembly factor 1 subunit A)
- CHIT1 (chitinase 1)
- CHRM1 (cholinergic receptor muscarinic 1)
- CLTB (clathrin light chain B)
- COMMD8 (COMM domain containing 8)
- CSTA (cystatin A)
- CTSS (cathepsin S)
- CUEDC1 (CUE domain containing 1)
- CXCR2 (C-X-C motif chemokine receptor 2)
- CYBB (cytochrome b-245 beta chain)
- CYP19A1 (cytochrome P450 family 19 subfamily A member 1)
- DLK2 (delta like non-canonical Notch ligand 2)
- DNASE2B (deoxyribonuclease 2 beta)
- DOK2 (docking protein 2)
- DUSP18 (dual specificity phosphatase 18)
- EFHD2 (EF-hand domain family member D2)
- EPHB6 (EPH receptor B6)
- FAM107A (family with sequence similarity 107 member A)
- FAR2 (fatty acyl-CoA reductase 2)
- FBN2 (fibrillin 2)
- FOXF1 (forkhead box F1)
- FUT1 (fucosyltransferase 1 (H blood group))
- GALNT13 (polypeptide N-acetylgalactosaminyltransferase 13)
- GATA2 (GATA binding protein 2)
- GIMAP6 (GTPase, IMAP family member 6)
- GM2A (ganglioside GM2 activator)
- GPNMB (glycoprotein nmb)
- GPR15 (G protein-coupled receptor 15)
- HIRIP3 (HIRA interacting protein 3)
- HMGA1 (high mobility group AT-hook 1)
- HMGB2 (high mobility group box 2)
- IFT57 (intraflagellar transport 57)
- IGSF6 (immunoglobulin superfamily member 6)
- ILDR1 (immunoglobulin like domain containing receptor 1)
- IZUMO1 (izumo sperm-oocyte fusion 1)
- KRT4 (keratin 4)
- LAMA5 (laminin subunit alpha 5)
- LRRC18 (leucine rich repeat containing 18)
- LRRN4 (leucine rich repeat neuronal 4)
- MAP7D2 (MAP7 domain containing 2)
- MRPS24 (mitochondrial ribosomal protein S24)
- MS4A4A (membrane spanning 4-domains A4A)
- MS4A4E (membrane spanning 4-domains A4E)
- NES (nestin)
- NHERF2 (NHERF family PDZ scaffold protein 2)
- NKD1 (NKD inhibitor of Wnt signaling pathway 1)
- NRARP (NOTCH regulated ankyrin repeat protein)
- PEG10 (paternally expressed 10)
- PHACTR3 (phosphatase and actin regulator 3)
- PIGR (polymeric immunoglobulin receptor)
- PKN1 (protein kinase N1)
- PLAC8 (placenta associated 8)
- PLCD3 (phospholipase C delta 3)
- PLEKHB1 (pleckstrin homology domain containing B1)
- POLD1 (DNA polymerase delta 1, catalytic subunit)
- POMC (proopiomelanocortin)
- PPP1R14A (protein phosphatase 1 regulatory inhibitor subunit 14A)
- PPT1 (palmitoyl-protein thioesterase 1)
- PRX (periaxin)
- PTPRS (protein tyrosine phosphatase receptor type S)
- PYCARD (PYD and CARD domain containing)
- RENBP (renin binding protein)
- RILPL2 (Rab interacting lysosomal protein like 2)
- RIMKLA (ribosomal modification protein rimK like family member A)
- RNASE6 (ribonuclease A family member 6)
- RNF182 (ring finger protein 182)
- RPSA (ribosomal protein SA)
- RPSA2 (ribosomal protein SA 2)
- RRS1 (regulator of ribosome synthesis 1)
- RSPO1 (R-spondin 1)
- RXRG (retinoid X receptor gamma)
- S100A14 (S100 calcium binding protein A14)
- S100A4 (S100 calcium binding protein A4)
- SART1 (spliceosome associated factor 1, recruiter of U4/U6.U5 tri-snRNP)
- SCNN1B (sodium channel epithelial 1 subunit beta)
- SH2D3C (SH2 domain containing 3C)
- SLC25A24 (solute carrier family 25 member 24)
- SLC39A8 (solute carrier family 39 member 8)
- SLC5A7 (solute carrier family 5 member 7)
- SOSTDC1 (sclerostin domain containing 1)
- ST14 (ST14 transmembrane serine protease matriptase)
- TFEC (transcription factor EC)
- TINAGL1 (tubulointerstitial nephritis antigen like 1)
- TREM2 (triggering receptor expressed on myeloid cells 2)
- TWF2 (twinfilin actin binding protein 2)
- TYRO3 (TYRO3 protein tyrosine kinase)
- UNC93B1 (unc-93B1 regulator of TLR signaling)
- VAT1 (vesicle amine transport 1)
- WFDC12 (WAP four-disulfide core domain 12)
- YJU2 (YJU2 splicing factor homolog)
- ZBTB7C (zinc finger and BTB domain containing 7C)
- ZCCHC3 (zinc finger CCHC-type containing 3)
- ZNF385A (zinc finger protein 385A)
